Organism: Homo sapiens
Source: Rat Genome Database disease ontology annotations
Evidence codes: EXP inferred from experiment; IAGP association of genotype and phenotype

Genes annotated directly (1):
- ALG3 (ALG3 alpha-1,3- mannosyltransferase): EXP from CTD; IAGP from ClinVar; IAGP from OMIM; 3 more

Disease: congenital disorder of glycosylation Id
A congenital disorder of glycosylation I that is characterized by severe neurologic involvement associated with dysmorphism and visual impairment and has material basis in homozygous or compound heterozygous mutation in the ALG3 gene on chromosome 3q27.
Identifier: DOID:0080556
Synonyms: ALG3-CONGENITAL DISORDER OF GLYCOSYLATION; ALG3-RELATED CONDITION; carbohydrate-deficient glycoprotein syndrome, type 4; CARBOHYDRATE-DEFICIENT GLYCOPROTEIN SYNDROME, TYPE IV; CDG1D; CDG Id
Parent terms: is a congenital disorder of glycosylation type I; is a autosomal recessive disease
